# acute retinal necrosis syndrome

Organism: Xenopus laevis
Source: Alliance of Genome Resources disease annotations
Evidence codes: IEA electronic annotation

Mild to fulminant necrotizing vaso-occlusive retinitis associated with a high incidence of retinal detachment and poor vision outcome.

Associated genes (2):
- ifng.S (interferon gamma S homeolog): marker via orthology, IEA based on IFNG (Hsa)
- ifng.L (interferon gamma L homeolog): marker via orthology, IEA based on IFNG (Hsa)

Identifier: DOID:3611
Synonyms: acute retinal necroses; acute retinal necrosis
Parent terms: is a retinitis
